Organism: Homo sapiens
Source: Harmonizome dataset GO Molecular Function Annotations 2015
Set type: molecular function

Genes (79):
- ANKRA2 (ankyrin repeat family A member 2)
- ANKRD1 (ankyrin repeat domain 1)
- BCOR (BCL6 corepressor)
- BHLHE41 (basic helix-loop-helix family member e41)
- BLTP3A (bridge-like lipid transfer protein family member 3A)
- BRMS1 (BRMS1 transcriptional repressor and anoikis regulator)
- BRMS1L (BRMS1 like transcriptional repressor)
- C10orf90 (chromosome 10 open reading frame 90)
- CAMTA2 (calmodulin binding transcription activator 2)
- CBX5 (chromobox 5)
- CCND1 (cyclin D1)
- CRY1 (cryptochrome circadian regulator 1)
- DHX36 (DEAH-box helicase 36)
- FOXP3 (forkhead box P3)
- GCM1 (GCM transcription factor 1)
- GLI3 (GLI family zinc finger 3)
- GMNN (geminin DNA replication inhibitor)
- H1-5 (H1.5 linker histone, cluster member)
- HDAC1 (histone deacetylase 1)
- HDAC10 (histone deacetylase 10)
- HDAC3 (histone deacetylase 3)
- HDAC4 (histone deacetylase 4)
- HDAC5 (histone deacetylase 5)
- HDAC6 (histone deacetylase 6)
- HDAC9 (histone deacetylase 9)
- HES1 (hes family bHLH transcription factor 1)
- HEY2 (hes related family bHLH transcription factor with YRPW motif 2)
- HIC1 (HIC ZBTB transcriptional repressor 1)
- HIF1A (hypoxia inducible factor 1 subunit alpha)
- HOXA10 (homeobox A10)
- INSM1 (INSM transcriptional repressor 1)
- KAT2A (lysine acetyltransferase 2A)
- KAT2B (lysine acetyltransferase 2B)
- KPNA2 (karyopherin subunit alpha 2)
- LPIN1 (lipin 1)
- MAGEA1 (MAGE family member A1)
- MAPK8 (mitogen-activated protein kinase 8)
- MEF2A (myocyte enhancer factor 2A)
- MEF2C (myocyte enhancer factor 2C)
- MEF2D (myocyte enhancer factor 2D)
- MYOCD (myocardin)
- NACC2 (NACC family member 2)
- NCOR1 (nuclear receptor corepressor 1)
- NCOR2 (nuclear receptor corepressor 2)
- NIPBL (NIPBL cohesin loading factor)
- NKX3-1 (NK3 homeobox 1)
- NR2C1 (nuclear receptor subfamily 2 group C member 1)
- NR2E1 (nuclear receptor subfamily 2 group E member 1)
- NRIP1 (nuclear receptor interacting protein 1)
- NUDT21 (nudix hydrolase 21)
- PER2 (period circadian regulator 2)
- PHB1 (prohibitin 1)
- PHF6 (PHD finger protein 6)
- PKN1 (protein kinase N1)
- PKN2 (protein kinase N2)
- PRDM1 (PR/SET domain 1)
- PRKN (parkin RBR E3 ubiquitin protein ligase)
- RAD9A (RAD9 checkpoint clamp component A)
- RBBP4 (RB binding protein 4, chromatin remodeling factor)
- RELA (RELA proto-oncogene, NF-kB subunit)
- RFXANK (regulatory factor X associated ankyrin containing protein)
- SFPQ (splicing factor proline and glutamine rich)
- SIRT2 (sirtuin 2)
- SIX3 (SIX homeobox 3)
- SP1 (Sp1 transcription factor)
- SP2 (Sp2 transcription factor)
- SUDS3 (SIN3A corepressor complex component SDS3)
- TAL1 (TAL bHLH transcription factor 1, erythroid differentiation factor)
- TCF21 (transcription factor 21)
- TFAP4 (transcription factor AP-4)
- TOP2A (DNA topoisomerase II alpha)
- TOP2B (DNA topoisomerase II beta)
- TRAF6 (TNF receptor associated factor 6)
- USF1 (upstream transcription factor 1)
- WDTC1 (WD and tetratricopeptide repeats 1)
- YWHAB (tyrosine 3-monooxygenase/tryptophan 5-monooxygenase activation protein beta)
- YWHAE (tyrosine 3-monooxygenase/tryptophan 5-monooxygenase activation protein epsilon)
- ZMYND15 (zinc finger MYND-type containing 15)
- ZNHIT1 (zinc finger HIT-type containing 1)

Set: histone deacetylase binding
Interacting selectively and non-covalently with the enzyme histone deacetylase. (Gene Ontology, GO_0042826)
Link: http://amigo.geneontology.org/amigo/term/GO:0042826
